Organism: Mus musculus
Source: MSigDB 2026.2.Mm, Mammalian Phenotype Ontology

Members (14):
- Adh1 (alcohol dehydrogenase 1 (class I))
- Aldh2 (aldehyde dehydrogenase 2, mitochondrial)
- Alk (anaplastic lymphoma kinase)
- Cacna1b (calcium channel, voltage-dependent, N type, alpha 1B subunit)
- Drd3 (dopamine receptor D3)
- Drd4 (dopamine receptor D4)
- Fyn (Fyn proto-oncogene, Src family tyrosine kinase)
- Gabrb1 (gamma-aminobutyric acid type A receptor subunit beta 1)
- Htr6 (5-hydroxytryptamine (serotonin) receptor 6)
- Pomc (pro-opiomelanocortin-alpha)
- Ppp1r1b (protein phosphatase 1, regulatory inhibitor subunit 1B)
- Prkcg (protein kinase C, gamma)
- Slc6a1 (solute carrier family 6 (neurotransmitter transporter, GABA), member 1)
- Unc79 (unc-79 homolog)

Gene list: MP_ENHANCED_BEHAVIORAL_RESPONSE_TO_ALCOHOL
increased sensitivity to alcohol resulting in a behavioral response, such as induced hyperactivity or stereotypic behavior, or decreased dosage threshold for the appearance of the behavioral response
Exact source: MP:0009751
